microRNA set: DNA secondary structure binding (GO:0000217)
Species: Homo sapiens
Database: miEAA, GO Annotations indirect mature

microRNAs (97):
- hsa-miR-658
- hsa-miR-4537
- hsa-miR-5186
- hsa-miR-6832-5p
- hsa-miR-561-3p
- hsa-miR-4477a
- hsa-miR-7851-3p
- hsa-miR-1247-3p
- hsa-miR-3689a-3p
- hsa-miR-4503
- hsa-miR-124-3p
- hsa-miR-7844-5p
- hsa-miR-16-5p
- hsa-miR-346
- hsa-miR-216b-3p
- hsa-miR-3689c
- hsa-miR-25-5p
- hsa-miR-4710
- hsa-miR-708-3p
- hsa-miR-548p
- hsa-miR-8063
- hsa-miR-1910-3p
- hsa-miR-1273h-5p
- hsa-miR-377-5p
- hsa-miR-615-3p
- hsa-miR-6883-5p
- hsa-miR-377-3p
- hsa-miR-490-3p
- hsa-miR-4668-5p
- hsa-miR-7855-5p
- hsa-miR-571
- hsa-miR-4756-3p
- hsa-miR-18b-5p
- hsa-miR-215-5p
- hsa-miR-6728-5p
- hsa-miR-4263
- hsa-miR-4259
- hsa-miR-4698
- hsa-miR-548at-5p
- hsa-miR-483-5p
- hsa-miR-616-5p
- hsa-miR-6792-5p
- hsa-miR-28-3p
- hsa-miR-545-3p
- hsa-miR-4724-5p
- hsa-miR-1303
- hsa-miR-371b-5p
- hsa-miR-6513-5p
- hsa-miR-4728-5p
- hsa-miR-3612
- hsa-miR-411-5p
- hsa-miR-4425
- hsa-miR-373-5p
- hsa-miR-6838-5p
- hsa-miR-4735-3p
- hsa-miR-128-3p
- hsa-miR-4653-3p
- hsa-miR-1827
- hsa-miR-423-5p
- hsa-miR-222-3p
- hsa-miR-650
- hsa-miR-5089-5p
- hsa-miR-455-3p
- hsa-miR-6780a-5p
- hsa-miR-30b-3p
- hsa-miR-3689b-3p
- hsa-miR-424-5p
- hsa-miR-6779-5p
- hsa-miR-149-3p
- hsa-miR-18a-5p
- hsa-miR-6504-5p
- hsa-miR-25-3p
- hsa-miR-3149
- hsa-miR-6785-5p
- hsa-miR-497-5p
- hsa-miR-450b-3p
- hsa-miR-3064-5p
- hsa-miR-148b-3p
- hsa-miR-195-5p
- hsa-miR-29a-5p
- hsa-miR-125b-5p
- hsa-miR-769-3p
- hsa-miR-192-5p
- hsa-miR-3613-3p
- hsa-miR-570-3p
- hsa-miR-15a-5p
- hsa-miR-6516-5p
- hsa-miR-3192-5p
- hsa-miR-122-5p
- hsa-miR-6799-5p
- hsa-miR-4760-3p
- hsa-miR-92a-3p
- hsa-miR-6511a-5p
- hsa-miR-6086
- hsa-miR-15b-5p
- hsa-miR-576-5p
- hsa-miR-7106-5p
